Therapeutic Target Database, clinical trial target

Drugs by highest clinical status
Phase 2: Tiprelestat (modulator); Combined PR1/WT1 vaccine
Investigative: PMID22595175C4g (inhibitor)

Function: By cleaving and activating receptor F2RL1/PAR-2, enhances endothelial cell barrier function and thus vascular integrity during neutrophil transendothelial migration. May play a role in neutrophil transendothelial migration, probably when associated with CD177. Serine protease that degrades elastin, fibronectin, laminin, vitronectin, and collagen types I, III, and IV (in vitro).
EC number: EC 3.4.21.76
Class: Peptidase
Synonyms: Wegener autoantigen; PR3; PR-3; P29; Neutrophil proteinase 4; NP4; NP-4; Myeloblastin; MBN; Leukocyte proteinase 3; CANCA antigen; C-ANCA antigen; AGP7
Gene: PRTN3
Target: Leukocyte proteinase-3 (PRTN3)
